# positive regulation of defense response (GO:0031349)

Organism: Caenorhabditis elegans
Source: WormEnrichr library Coexpression Predicted GO Biological Process 2018
Set type: genes predicted for the term from their co-expression with genes already linked to it

Genes (154):
aat-5, abts-3, ace-2, acy-3, aex-3, apl-1, asd-2, atgp-1, bar-1, bug-1, C24A8.6, camt-1, catp-1, ccch-1, cebp-1, ceh-18, cgt-1, ckr-2, clip-1, clp-4, cpna-1, cpna-5, daf-5, deb-1, dep-1,
dlk-1, dsh-1, dyc-1, dyn-1, egl-10, egl-15, egl-19, egl-30, egl-44, egl-8, eps-8, exc-5, exc-7, F21D12.3, F41C3.8, F43B10.1, F54D1.6, fbxl-1, feh-1, fkh-9, fos-1, frm-3, gap-1, gar-3, gbb-1,
gid-2, gpb-1, gpcp-1, hda-4, hif-1, hlh-11, hlh-30, iff-2, ist-1, jph-1, kcc-2, kgb-1, kin-1, kin-2, kin-20, kin-29, kin-36, klc-2, klu-1, let-756, lfe-2, lin-14, lin-59, mab-31, madf-9,
mak-2, mca-2, mdl-1, mef-2, mgl-2, mlk-1, mnk-1, mrp-1, mrp-2, nac-3, ncr-1, nhr-3, nhx-4, nkb-3, nlg-1, nlp-14, olrn-1, pac-1, pat-12, pde-4, pdfr-1, pgp-10, pkc-1, plc-1, ppm-2,
pqm-1, pry-1, ptl-1, ras-1, rei-2, rfip-1, rpl-11.2, saeg-1, scpl-1, sek-1, sem-4, shn-1, sma-9, snf-11, snf-3, soc-2, sqst-1, sup-12, sup-37, svh-2, svh-5, syx-2, tag-343, tat-2, tax-6,
tmc-1, tni-4, tom-1, tpa-1, tub-2, twk-8, unc-10, unc-103, unc-13, unc-14, unc-16, unc-2, unc-36, unc-43, unc-49, unc-53, unc-64, unc-7, unc-73, unc-82, unc-83, unc-9, unc-96, vab-3, vhp-1,
ZC190.4, zfh-2, zfp-1, zip-9
